regulation of canonical NF-kappaB signal transduction
Macaca mulatta, Gene Ontology annotations

Any process that modulates the canonical NF-kappaB signaling cascade.

Identifier: GO:0043122
Synonyms: regulation of I-kappaB kinase/NF-kappaB cascade; regulation of I-kappaB kinase/NF-kappaB signaling
Parent terms: is a regulation of intracellular signal transduction
Regulates: regulates canonical NF-kappaB signal transduction
Child terms with annotated genes: positive regulation of canonical NF-kappaB signal transduction (157); negative regulation of canonical NF-kappaB signal transduction (69)
Aspect: biological process
Evidence codes: IBA biological aspect of ancestor; IEA electronic annotation

Genes annotated directly (1):
- TRAF6 (TNF receptor associated factor 6): involved in, IBA; IEA

Genes annotated directly: involved in, IBA (11):
TRAF5, PPM1A, VOPP1, PPM1N, CLEC7A, CCDC22, PPM1B, TRAF4, TRAF3, OPTN, TRAF1

Genes annotated directly: involved in, IEA (20):
- CAPN3 (calpain 3)
- DAB2IP (DAB2 interacting protein)
- F2RL1 (F2R like trypsin receptor 1)
- GBP7 (guanylate binding protein 7)
- HSPB1 (heat shock protein family B (small) member 1)
- IL1B (interleukin 1 beta)
- IRAK3 (interleukin 1 receptor associated kinase 3)
- PBLD (phenazine biosynthesis like protein domain containing)
- PDPK1 (3-phosphoinositide dependent protein kinase 1)
- PIDD1 (p53-induced death domain protein 1)
- PLCG2 (phospholipase C gamma 2)
- SPHK2 (sphingosine kinase 2)
- SQSTM1 (sequestosome 1)
- TIFA (TRAF interacting protein with forkhead associated domain)
- TIFAB (TIFA inhibitor)
- TNF (tumor necrosis factor)
- TNIP2 (TNFAIP3 interacting protein 2)
- TNIP3 (TNFAIP3 interacting protein 3)
- WNT5A (Wnt family member 5A)
- ZFAND6 (zinc finger AN1-type containing 6)

Further genes annotated to more specific terms (200):
A0A5F7ZRN1 ADIPOQ AJUBA AKAP13 ALPK1 ANKRD17 ANXA4 ARRB1 ARRB2 AZI2 BCL10 BIRC2 BIRC3 CACTIN CAMK2A CARD10 CARD11 CARD14 CARD9 CASP10 CASP8 CCL19 CCL21 CD200 CD36
CD40 CD40LG CD74 CFLAR CHRNA7 CHUK CLEC6A CTH CUL1 CX3CL1 CYLD DDRGK1 DDX1 DDX21 DHX15 DHX36 EDA EDA2R EDAR EIF2AK2 ERC1 ESR1 F2R FADD FAF1
FASLG FBXO7 FLOT1 GAPDH HTR2B HUWE1 IFIT5 IKBKB IKBKE IKBKG IL1A IL1R1 IL1RAP ILK INAVA INS INSR IRAK1 IRAK1BP1 IRAK2 IRAK4 ITCH JMJD8 KLF4 LOC720054
LRRC19 LTA LTB LTBR LTF LURAP1 LURAP1L MALT1 MAP3K13 MAP3K3 MAP3K7 MAPKBP1 MAVS MID2 MTDH MYD88 NFAT5 NFKBIA NFKBIE NFKBIL1 NKIRAS1 NKIRAS2 NLRC3 NLRC5 NLRP12
NLRP6 NLRX1 NOD1 NOD2 NR1D1 NR1H4 NR2C2 NUP62 OTUD7B PARP1 PELI2 PIAS4 PIM2 PINK1 PPP2CB PRDX3 PRKCB PRKD1 PRKN PRL PRMT2 PRMT2IP PSMA6 PYCARD RBCK1
RBX1 REL RELA RHOA RHOH RIOK3 RIPK1 RIPK2 RNF31 ROR1 RORA RPP21 S100A12 S100A4 S100B SHARPIN SIRT1 SIVA1 SLCO3A1 SNIP1 SPI1 STAT1 STING1 STK4 TAB2
TAB3 TANK TAX1BP1 TBK1 TERF2IP TFRC TGFB1 TGFBR3 TICAM1 TIRAP TLE1 TLR2 TLR3 TLR4 TLR7 TLR8 TLR9 TMC8 TNFAIP3 TNFRSF10B TNFRSF11A TNFRSF19 TNFRSF1A TNFSF10 TNFSF11
TNFSF14 TNFSF15 TNIP1 TRADD TRAF2 TRAF3IP2 TREM2 TRIM13 TRIM22 TRIM28 TRIM32 TRIM38 TRIM40 TRIM5 TRIM59 TRIM62 TRIM8 UBD UBE2N UNC5CL USP10 USP20 XIAP ZC3H12A ZMYND11
